Organism: Homo sapiens
Source: Harmonizome dataset TargetScan Predicted Conserved microRNA Targets
Set type: microRNA
Association: target gene-microRNA associations predicted using conserved miRNA seed sequences
Measurement: association by computational motif search

Genes (35):
- NSG2 (neuronal vesicle trafficking associated 2)
- TSN (translin)
- ZNF608 (zinc finger protein 608)
- WDR1 (WD repeat domain 1)
- EGR1 (early growth response 1)
- TEAD3 (TEA domain transcription factor 3)
- ZNF282 (zinc finger protein 282)
- MYOD1 (myogenic differentiation 1)
- NACC2 (NACC family member 2)
- TFE3 (transcription factor binding to IGHM enhancer 3)
- RAP1B (RAP1B, member of RAS oncogene family)
- PTPRU (protein tyrosine phosphatase receptor type U)
- CPEB1 (cytoplasmic polyadenylation element binding protein 1)
- WNK1 (WNK lysine deficient protein kinase 1)
- PRICKLE2 (prickle planar cell polarity protein 2)
- OTP (orthopedia homeobox)
- STK4 (serine/threonine kinase 4)
- MTCH2 (mitochondrial carrier 2)
- FAXC (failed axon connections homolog, metaxin like GST domain containing)
- SPATS2L (spermatogenesis associated serine rich 2 like)
- KCNK12 (potassium two pore domain channel subfamily K member 12)
- HOXA3 (homeobox A3)
- NFE2L1 (NFE2 like bZIP transcription factor 1)
- NSD1 (nuclear receptor binding SET domain protein 1)
- SNN (stannin)
- TBC1D10B (TBC1 domain family member 10B)
- HOXC8 (homeobox C8)
- CCNL2 (cyclin L2)
- OTX1 (orthodenticle homeobox 1)
- TFAP2A (transcription factor AP-2 alpha)
- BCL9L (BCL9 like)
- RPS6KA3 (ribosomal protein S6 kinase A3)
- PIP4K2A (phosphatidylinositol-5-phosphate 4-kinase type 2 alpha)
- TGFBR3 (transforming growth factor beta receptor 3)
- HELZ (helicase with zinc finger)

Set: hsa-miR-518a-3p
Link: http://www.targetscan.org/cgi-bin/targetscan/vert_70/targetscan.cgi?mirg=hsa-miR-518a-3p
